Organism: Homo sapiens
Source: Human Phenotype Ontology gene annotations

Genes with this phenotype in their diseases (1):
- LEMD3 (LEM domain containing 3): Melorheostosis with osteopoikilosis (ORPHA:1879, very frequent)

Further genes annotated to more specific terms (3):
- GeneID:105804841
- GDF5 (growth differentiation factor 5)
- BMPR1B (bone morphogenetic protein receptor type 1B)

Phenotype: Complete duplication of the distal phalanges of the hand
A complete duplication affecting one or more of the distal phalanges of the hand.
Identifier: HP:0010001
Synonyms: Complete duplication of the outermost bones of the hand
Parent terms: is a Duplication of the distal phalanx of hand; is a Complete duplication of phalanx of hand
Child terms with annotated genes: Complete duplication of distal phalanx of the thumb (3)
